Rho GDP-dissociation inhibitor activity
Candida dubliniensis CD36, Gene Ontology annotations

Prevents the dissociation of GDP from the small GTPase Rho, thereby preventing GTP from binding.

Identifier: GO:0005094
Parent terms: is a GDP-dissociation inhibitor activity
Aspect: molecular function
Evidence codes: IEA electronic annotation

Genes annotated directly (3):
- CD36_61600 (uncharacterized protein): enables, IEA
- CD36_13000 (uncharacterized protein): enables, IEA
- CD36_01680 (uncharacterized protein): enables, IEA
